# Lipoamide dehydrogenase deficiency

Organism: Homo sapiens
Source: Enrichr library Rare Diseases GeneRIF Gene Lists
Set type: genes associated with a disease
Resource: https://www.ncbi.nlm.nih.gov/gene/about-generif

Genes (20):
- DLD (dihydrolipoamide dehydrogenase)
- LIAS (lipoic acid synthetase)
- RAPSN (receptor associated protein of the synapse)
- HIF1A (hypoxia inducible factor 1 subunit alpha)
- BCKDHB (branched chain keto acid dehydrogenase E1 subunit beta)
- VDR (vitamin D receptor)
- EGLN3 (egl-9 family hypoxia inducible factor 3)
- BCKDHA (branched chain keto acid dehydrogenase E1 subunit alpha)
- SRSF2 (serine and arginine rich splicing factor 2)
- PDHA2 (pyruvate dehydrogenase E1 subunit alpha 2)
- PDHB (pyruvate dehydrogenase E1 subunit beta)
- LIPT1 (lipoyltransferase 1)
- OGDH (oxoglutarate dehydrogenase)
- DBT (dihydrolipoamide branched chain transacylase E2)
- GCDH (glutaryl-CoA dehydrogenase)
- PDP1 (pyruvate dehydrogenase phosphatase catalytic subunit 1)
- DLST (dihydrolipoamide S-succinyltransferase)
- BCKDK (branched chain keto acid dehydrogenase kinase)
- PDHA1 (pyruvate dehydrogenase E1 subunit alpha 1)
- DLAT (dihydrolipoamide S-acetyltransferase)
